Organism: Rattus norvegicus
Source: Gene Ontology annotations
Aspect: biological process
Evidence codes: IDA direct assay; IEA electronic annotation; IMP mutant phenotype; ISO sequence orthology; TAS traceable author statement

Genes annotated directly (11):
- Ip6k2 (inositol hexakisphosphate kinase 2): involved in, IDA PMID:10527952
- Slc17a6 (solute carrier family 17 member 6): involved in, IDA PMID:29642010
- Slc17a7 (solute carrier family 17 member 7): involved in, IDA PMID:29642010; IDA PMID:8202535; ISO
- Slc34a3 (solute carrier family 34 member 3): acts upstream of or within, ISO | involved in, IMP PMID:11880379; ISO
- Slc34a1 (solute carrier family 34 member 1): involved in, IEA; ISO
- Slc34a2 (solute carrier family 34 member 2): acts upstream of or within, ISO | involved in, ISO
- Slc20a2 (solute carrier family 20 member 2): involved in, IEA
- Slc17a3 (solute carrier family 17 member 3): involved in, TAS PMID:12861119
- Slc25a10 (solute carrier family 25 member 10): involved in, IDA PMID:9733776
- Ankh: involved in, TAS PMID:12861042
- Slc20a1 (solute carrier family 20 member 1): involved in, IDA PMID:9528951; IEA

Further genes annotated to more specific terms (9):
Slc37a1, Vdr, Slc37a4, Xpr1, Slc25a3, Slc37a2, Slc17a8, Slc17a1, Slc17a4

GO term: phosphate ion transport
The directed movement of phosphate ions into, out of or within a cell, or between cells, by means of some agent such as a transporter or pore.
Identifier: GO:0006817
Parent terms: is a inorganic anion transport
Child terms with annotated genes: phosphate ion transmembrane transport (13); sodium-dependent phosphate transport (8)
